Curated Gene Ontology annotations of one organism
Evidence codes: ISS sequence or structural similarity

cytoplasm (cellular component, GO:0005737)
- gyrB (DNA gyrase subunit B): located in, ISS

Organism: Acinetobacter genomosp. 6
